# regulation of osteoblast differentiation

Organism: Xenopus tropicalis
Source: Gene Ontology annotations
Aspect: biological process
Evidence codes: IBA biological aspect of ancestor; IEA electronic annotation

Any process that modulates the frequency, rate or extent of osteoblast differentiation.

Genes annotated directly (2):
- nell1 (neural EGFL like 1): acts upstream of or within, IEA | involved in, IBA
- ucma (upper zone of growth plate and cartilage matrix associated): acts upstream of or within, IEA

Further genes annotated to more specific terms (6):
- atraidl (all-trans retinoic acid induced differentiation factor like)
- LOC116411049
- runx2 (RUNX family transcription factor 2)
- gdf10 (growth differentiation factor 10)
- tmem119 (transmembrane protein 119)
- sox9 (SRY-box 9)

Identifier: GO:0045667
Parent terms: is a regulation of cell differentiation
Regulates: regulates osteoblast differentiation
Child terms with annotated genes: negative regulation of osteoblast differentiation (1); positive regulation of osteoblast differentiation (5)
